PMC10508215__F1
Homo sapiens, Harmonizome dataset PFOCR Pathway Figure Associations 2024

AKR1C3 Converts Castrate and Post-Abiraterone DHEA-S into Testosterone to Stimulate Growth of Prostate Cancer Cells via 5-Androstene-3B,17Beta-Diol (Pathway Figure Optical Character Recognition, )

Study: PMC10508215
Link: https://pfocr.wikipathways.org/figures/PMC10508215__F1.html
Set type: pathway
Association: protein-pathway associations extracted from figures in published literature
Measurement: association by literature curation

Genes (7):
AKR1C1, AKR1C2, AKR1C3, CYP11A1, CYP17A1, HSD3B1, STS
